Organism: Mus musculus
Source: Gene Ontology annotations
Aspect: biological process
Evidence codes: IEA electronic annotation; IMP mutant phenotype; ISO sequence orthology; ISS sequence or structural similarity

Genes annotated directly (2):
- Tbx4 (T-box 4): involved in, ISS; IEA; ISO
- Pdgfa (platelet derived growth factor, alpha): involved in, IMP PMID:9374392

GO term: embryonic lung development
The process occurring during the embryonic phase whose specific outcome is the progression of the lung over time, from its formation to the mature structure.
Identifier: GO:1990401
Parent terms: is a embryonic organ development
